Phenotype: dorsal vessel primordium
Species: Drosophila melanogaster
Database: FlyBase phenotype annotations (phenotypic class, or the anatomical structure affected)
Description: Primordium that makes the inner, contractile layer of the embryonic/larval dorsal vessel. This primordium originates in the mesodermal crest on each side of the embryo. Its component cells (embryonic cardioblasts) become distinct by stage 14. The dorsal vessel is formed by fusion of left and right primordia during, and immediately following, dorsal closure.
Identifier: FBbt:00001665
Parent terms: is a developing embryonic structure; is a circulatory system primordium; is a trunk mesoderm derivative; part of dorsal closure embryo
Child terms with annotated genes: aorta primordium (1); heart primordium (24)

Genes whose perturbation gives this phenotype (1):
- stumps (stumps): stumps<09904b> PMID:9809073

Further genes annotated to more specific terms (25):
- abd-A (abdominal A)
- Acer (Angiotensin-converting enzyme-related)
- bib (big brain)
- Dr (Drop)
- edl (ETS-domain lacking)
- Egfr (Epidermal growth factor receptor)
- fra (frazzled)
- Galphao (G protein alpha subunit o)
- htl (heartless)
- mam (mastermind)
- mid (midline)
- Mmp1 (Matrix metalloproteinase 1)
- Mmp2 (Matrix metalloproteinase 2)
- numb (numb)
- pnr (pannier)
- pnt (pointed)
- pyr (pyramus)
- robo1 (roundabout 1)
- robo2 (roundabout 2)
- S (Star)
- sli (slit)
- spi (spitz)
- tin (tinman)
- Ubx (Ultrabithorax)
- unc-5 (unc-5)
